# toxin biosynthetic process

Organism: Canis lupus familiaris
Source: Gene Ontology annotations
Aspect: biological process
Evidence codes: IEA electronic annotation

The chemical reactions and pathways resulting in the formation of toxin, a poisonous compound (typically a protein) that is produced by cells or organisms and that can cause disease when introduced into the body or tissues of an organism.

Genes annotated directly (1):
- CYP1A2 (cytochrome P450 family 1 subfamily A member 2): involved in, IEA

Identifier: GO:0009403
Synonyms: toxin anabolism; toxin biosynthesis; toxin formation; toxin synthesis
Parent terms: is a toxin metabolic process; is a secondary metabolite biosynthetic process
